Relations of Homo sapiens HRH4 in curated interaction databases, through Pathway Commons

HRH4 interacts with CCL16 (HPRD) [PMID 15265943]; GNA15 (HPRD) [PMID 10973974]; GNAI1 (HPRD) [PMID 10973974]; GNAO1 (HPRD) [PMID 10973974].